Gene list: retrotrapezoid nucleus
Species: Mus musculus (genes given as human orthologs)
Database: Harmonizome dataset Allen Brain Atlas Adult Mouse Brain Tissue Gene Expression Profiles
Description: The loose collection of neurons that reside in the rostral medulla close to the medullary surface, ventral and immediately caudal of nVII, that are crucial for CO2 sensing in the brain (Uber Anatomy Ontology, UBERON_0009918)
Set type: tissue
Association: gene-tissue associations by differential expression of gene across tissues
Measurement: gene expression by in situ hybridization

High expression (1643):
HCAR1, GSTM3, SMCO1, ITGA6, ARFGEF1, STK32A, PCYT1B, MSANTD3, CTSB, LSM3, UBQLN1, ZDHHC19, AKAP12, LDAH, ATP5PO, ASPNAT, NRAP, PGAP4, FKBP3, MRPS18B, S100A10, GOLIM4, NCOA7, RPTN, NIPSNAP2,
MRPS15, IDE, DIO1, SBNO2, EDN3, TRDN, SNRNP48, TMEM43, SLC25A12, LIMS1, RNF157, SOX21, NRG4, CHODL, ADGRG7, IRAK3, TFB1M, FASTKD1, TICRR, UBE2N, MRPL54, CCDC102A, REEP1, GPR82, DNAJC21,
CCDC92, PRUNE2, DNAJB14, ATR, SIAE, JUN, TSEN34, ENSA, PITHD1, CHRM2, EIF3K, PANX1, MRPL4, SPR, ASIC5, FABP6, MCAM, PAPPA, LYPLA1, RAB13, TDRP, PRRG1, SGCB, SARM1, SART3,
PRELID3B, EPC1, AVPI1, TAPT1, PSMC1, STRIP1, SNX8, LRSAM1, KNOP1, LAMTOR1, NCKIPSD, COG6, CASP14, LIMK2, STK38L, SNX17, DDIT4, ALLC, MYDGF, VARS1, LCORL, CREB3L3, CUEDC2, SLC22A8, CPTP,
GSDME, PAQR7, ZNF618, CUL3, TTC9C, CENPQ, HMOX2, CCDC51, TATDN1, STAP1, CLCN6, MRPS7, TCHP, HDLBP, EXOG, RSAD1, CCS, PRMT2IP, ACTG2, KBTBD11, SUSD2, PSMA5, FBXO44, UQCRC1, GEM,
NOL6, PWWP3B, CCDC182, TULP1, MAPRE3, AKR1C3, OLA1, MTFR1L, EIF4E2, C19orf47, EEF1E1, ATP1A2, COPB2, CTIF, BLTP3A, SLC15A5, SRMS, AMER1, RPP30, COQ5, MEDAG, MFAP3L, TAP1, DRG1, ELOC,
WDR91, CCDC186, SH2D3C, ANAPC2, FSIP2, MAP7, TNFRSF21, SIAH3, DFFA, PELI3, S100A14, IRF9, RELB, AGAP1, TMA16, TRIM16, MLEC, PCYT1A, PIP4P1, LCOR, TIRAP, CYB5R1, STX8, COL4A2, PIP5KL1,
GTF3C5, CCT4, RDX, SLC20A1, EGFL7, AK3, OR13G1, IMPA1, PGRMC2, TEX46, COL14A1, LCN12, FN3K, NDUFV1, NIT1, PELI2, LAYN, ATP5F1D, PRAF2, STUB1, LATS1, HLA-A, TUBG2, ETHE1, HTR3A,
KRT222, PYROXD1, ZMPSTE24, DNAJA2, CADPS, ABCB9, EMC9, PDCD11, ESPL1, EXOSC2, ZNF296, RYK, NCAPD2, SEC23A, RGS7, ATG9A, CCDC77, PTOV1, ACSL6, KGD4, PTPN22, SHKBP1, ADIPOR1, GPR84, ANXA4,
TTK, RNF121, ZZZ3, WDR76, ARHGAP35, COXFA4, ARL5A, FGF9, SMPX, NDC80, CLDN10, STOML2, LRRC14, HTT, WTAP, TNNT2, TMX3, ZNF189, KCNJ14, RND3, NRBP1, KLHL26, PAK2, POM121L2, HAUS2,
FBXO31, MGAT4B, CCDC22, ATG7, TPRG1L, AOX1, MFSD6L, RPL23, AHNAK2, MPDU1, YEATS2, MTHFD2, UBE2Q2, NR2C2AP, ETNK1, ATOX1, PLSCR4, SERINC3, MARCHF1, PSMC2, RSU1, DRC2, NFAT5, GRINA, PACRG,
KIAA2013, RPL27A, ANO10, ARHGEF1, RNF135, ZNF654, TTBK1, TREX2, MECOM, RPP14, ZNF623, NXNL2, DOCK11, SLURP1, IFT172, TK1, TPGS2, HDAC11, PHB1, GORASP2, CPEB1, MSN, PUM3, AFAP1, KCTD5,
LSM2, DCAF8, CYP1B1, TOMM22, SLC7A14, ADGRE1, AMDHD2, TBC1D2B, POLR3E, NIPAL3, GCLC, MBNL2, ZNHIT1, SLC38A12, STX12, MFN2, LSM10, ABCA7, F2RL3, PDHB, PLA2G4A, CMTM3, CD151, DHX34, TAPBP,
CIBAR1, EHD3, DDI2, DYNC1LI2, ASPHD2, TTBK2, GBGT1, RWDD2B, GRAP2, GOLT1B, TMEM125, KCNA10, RANBP1, ZNF263, FOXR1, GYS1, MYLK4, ZFYVE19, CCDC184, CD99L2, FOXA3, SMG8, TARDBP, NPEPL1, EDA2R,
ZBTB24, NUDT12, RPL28, RPS2, RSPO2, NDUFAF7, ARL6IP6, SEMA6A, STAB1, PRND, YTHDF1, USP21, FBRS, FAM135B, ADAM19, BCS1L, SEPTIN4, FARS2, GTF3C6, ANO6, IL33, NAGLU, CHPT1, ANKLE1, GABARAP,
SEC31A, CMC2, FDPS, UBE4B, PPHLN1, CALN1, ZC3H11D, ANKRD13D, CCSER2, PNPT1, PLCE1, SSR2, PHOX2A, TIGD4, NSG1, CYP51A1, COL9A1, CRBN, ENDOD1, SLAMF7, SMIM12, NCS1, IWS1, ACADL, PID1,
EXOSC3, ARMCX2, CELA1, SYT15, CISD3, IDH3G, RPS24, RAPGEF1, MED18, TMEM39A, MOSPD1, SCMH1, STMN4, ENKD1, PTPN14, IRGM, CAPN2, STIM1, CMAS, ADCYAP1R1, COPE, ZNF2, TRIM42, MRPS35, CBX8,
TRIM31, METAP1, DQX1, DBP, TBC1D31, PSMC6, APBB1, TM9SF2, PGLYRP2, LAMTOR4, ZFAND2A, ALKBH4, CSAD, SYNC, RORC, CAST, FZD9, BRS3, GLRX3, ELOF1, CAV1, MYBL2, DAD1, FABP5, HSPB2,
AKAP6, ITPR3, SGCD, MMACHC, RPS6KA6, DDX56, BMP6, POU2AF1, EVA1A, MIER2, UNC119, EDEM1, PALLD, COG7, FCHO2, SLC25A39, RBM38, AMBRA1, OXA1L, PGAM1, USP15, LGALS1, TMTC1, MITF, MORN3,
AGMO, PRDM4, NAA25, GSTM4, MCM5, TMEM50A, PCYOX1L, HMBOX1, NACA, MRPS6, TMEM143, SMURF1, ZBTB18, MARF1, EAF2, AP1G1, BRAF, PHLDA1, NAT9, LRPPRC, TGFBR3, SUMO1, HSPB8, CYBC1, SKAP1,
SSC5D, ELMOD1, PTP4A2, PHF12, MRFAP1, PIK3R3, AGPS, IDI1, RNF223, PPP1R14B, C8orf33, MKNK2, GHSR, GLE1, LUC7L, RBCK1, PEX6, ZYX, SNX27, PAFAH1B2, ESD, TBCB, NMUR1, ATP5MJ, INTS9,
STAMBPL1, NSMCE3, TMEM37, DDB2, PDGFB, SEC11C, SLC38A7, TGM1, ABLIM2, SNRPA1, SHQ1, ABCA3, CAVIN2, USP14, CRP, OGFOD3, STARD3, IARS2, THOP1, ASXL3, VDR, MEGF8, DEGS1, PTTG1, TREX1,
LONP2, ACBD3, PHF2, RTN4IP1, SLC18A3, SIN3B, GML, FLOT2, GIT1, IQSEC1, PSMB1, BFSP2, ZBTB49, UQCR11, SAV1, HUNK, VILL, SUCLA2, EDF1, TOPBP1, EIF4B, MMP3, DIPK1A, WNT10B, GLRA4,
UFSP2, SGCA, NOL12, SPTY2D1, ZNF329, IDNK, LAMB2, DPP6, CYP24A1, NDUFV3, NINJ1, APOO, RBMS1, DDX54, EDN2, ANKFN1, EIF3J, MLANA, ISOC1, CERS3, SCN4A, SLC9A8, NLRP12, SNX11, MAPT,
COL5A2, ELP3, KRCC1, EID3, EXOC3L1, OAS1, SUPT6H, LRRCC1, ZC2HC1A, LNPEP, MIEF1, HSPB1, KCNQ2, NIPSNAP3A, APC2, MCPH1, BORCS8, SSRP1, HIP1, TAF4, ATP6V1G1, RINL, PCNX3, NSDHL, STK31,
SBSN, WDR72, RALGAPA2, GINS4, NLRP10, SNAPIN, UBXN1, RPS13, ATP6V1F, KRT28, MAP6, EIF3B, UGGT1, PCBD2, CDV3, RAP2C, MRPS2, TNNI3K, TMEM185A, CCM2, MOB3C, GSDMD, PBRM1, KPNA7, EHMT2,
FSHB, ECH1, GPHB5, PACSIN2, UBR7, PPP1R13B, INPP5F, TARS2, PPM1J, FAM120B, HMOX1, CD4, PGS1, MOCS2, PPCS, SPTLC3, NMRK1, TUFT1, NELFE, ODF2L, TMT1B, PSMD1, EPPK1, MAPK9, CPNE1,
TSPAN17, CIDEB, PIGF, MEN1, PALB2, BSDC1, TRPM7, CD164L2, SLC44A3, CYTH1, NAPEPLD, TRIM27, FANCC, FSD1, OCM, EHHADH, PTGR2, UCP3, ANKAR, BBLN, PLEKHG4, CCDC81, UGT2B28, FES, NOL3,
TAF9, LCMT1, MAPRE1, PARP16, LRAT, WDR18, ACTR3, HGS, DOCK8, ASTE1, ZNF518A, FCGBP, GADD45GIP1, CAMKMT, SLC28A2, SYCN, MRE11, DBNL, AHCYL1, UFD1, ZNF559-ZNF177, MED31, CMTM4, ARF5, CASS4,
HAX1, CNTF, ACLY, WDR11, CCNE2, RPS6KL1, SPATA19, SLC9A1, ECHS1, OR4K1, COQ10B, TAF1D, CCDC34, CMTM8, HSF2, UTF1, ZNF420, WDR46, SLC44A2, SLC5A7, ITIH5, ENTPD6, MS4A6A, POMGNT2, RRP7A,
GUSB, MYC, CHTF18, TOP1MT, YJU2B, TMEM184B, NCR1, CLN3, TNNI1, FLYWCH2, SHROOM1, SNN, SERPING1, CUL5, RNF145, HOXC11, AQP11, CD55, ARMCX1, ATP6V0A4, PAIP2B, ZSWIM8, GDI2, CREM, AKR1D1,
DCBLD1, NME6, TUT1, ALKBH2, HES7, BEAN1, C6orf136, CAPN3, MSH2, GPR180, FRMPD1, KMT2B, RBPMS2, GALK1, TLR6, HSPA14, NOX3, SQLE, MYBPHL, AOC2, CBX2, ETFDH, MFAP1, RBM45, PRELID3A,
INSC, ECSIT, RAB2B, ACYP2, PGCKA1, KATNIP, BDP1, RAPGEF6, ACVR1, FASN, HDAC10, SLC61A1, SELENOO, CPT1A, WNT8B, GGCX, JADE1, CD248, HAL, DNAI7, METTL21A, UBE2A, COPS7A, GPR87, ZNF358,
RBMX2, TMEM11, ATL2, GPT, EIPR1, FKBP14, CDHR5, LRRC73, CAB39, ERF, ETNK2, IZUMO1, CIMIP2B, PABPC4, G0S2, NUDT4, MTIF3, RPAP1, DRAM2, FASLG, ZFP1, HAUS4, AP5Z1, DDA1, SOX15,
PAICS, LMNA, TRIM68, TRABD, CIAPIN1, GPR37L1, HCN1, TPD52L3, GBX2, REC8, ACAT2, CYFIP2, PDGFD, NPLOC4, TRPT1, PARVG, CA2, TMEM60, WDR89, DPYSL3, ZFYVE9, RECQL, RET, SSBP2, LOC100130301,
TRAF3, INTS12, TMEM219, TMEM231, CCL21, PSAPL1, DNAJC6, AIF1L, ADAT2, PLEKHB2, CHLSN, MGP, CYP7A1, MRPL12, USP48, CDCP2, NAPRT, MMP13, PGF, KLF7, JUNB, PSKH1, PPP2R1A, PRICKLE3, ALKBH5,
ADPRH, MGST3, CCR1, FAM89B, ZNF770, RARRES1, CRB2, TRAPPC3, CST9L, TRIM24, TYW5, METTL6, CFAP97, APLNR, GMPR, SLC35F2, CD79A, PRAP1, RNF144B, ZNF260, CFAP74, RPL13A, NELFB, PAK1IP1, PNKP,
METTL18, USB1, PEDS1, CMTM5, TUBA3E, CYP2U1, SLC25A40, EML4, RHOA, MAD2L1, MYL6, LEFTY1, HTATIP2, FBXO46, TFAM, WSCD1, CC2D1B, GPHA2, MOG, CCDC8, ARRDC1, ATP6AP2, AMBN, RAB11FIP5, DDRGK1,
LETM2, PDC, SMPD1, TATDN2, SPATA46, TRAK1, ZNF212, SYTL2, PPP2R5E, TAOK3, TSC22D4, LAPTM4A, THRSP, TSSK3, GANC, HSPD1, HDDC2, VCPKMT, MANBAL, HOXB9, GALC, FMO3, NTMT1, LRRC63, RFC3,
GRAMD1A, TYW1, SCRN3, ASB13, LRCH4, MVK, CYP27B1, DND1, LYPLA2, YIF1B, BRD8, IFI16, SPRR3, KCNA7, ACTL6B, DDIT4L, GPAT4, DCUN1D4, BPIFA1, METTL4, NDUFB7, TXNDC15, NDUFB3, INHBC, SLC1A7,
TMEM38B, COLGALT2, MAPKAP1, CNTNAP2, CLASP1, DNTTIP1, CAT, KRT6B, RYR2, CXXC5, FERMT3, GPR107, GPR183, BCL6B, CCR4, SLC18A1, MIP, MICALL2, SRR, AMPH, WDR70, PIK3C3, MESP2, BCAM, BLZF1,
RTN4RL1, SEH1L, DPYSL2, RPL14, STX7, P2RX6, C1orf74, ICAM1, ITGA2B, ZNF367, RPL12, KLHL31, GPN3, VAC14, NHERF2, ARHGAP15, LRRC42, RFK, SLC8B1, AUNIP, WDR27, LOC100505478, SLC16A6, NCOA2, IL6R,
MS4A7, ARHGEF12, TBC1D1, CCDC70, NUP210L, ANKRD49, HSD17B14, EHMT1, ZFTRAF1, PIGZ, KDM8, CDC42BPB, NUDT7, SRPRA, CSPG5, VWC2L, UGCG, CCDC126, RNF13, PLEKHS1, GRIPAP1, CCDC159, GOLT1A, PPM1K, PRMT6,
PCDH9, AIFM2, C1QL4, SLC26A5, HOOK2, SHH, FANCG, KIAA0513, MRPS21, MCC, KRT36, CCT7, DNM3, VIPAS39, ABHD2, SMC2, RAP1GAP, GRIN3B, BRD3, BTK, THTPA, SPMIP9, PMP22, ARL6IP1, CCDC148,
DIS3L, SHISAL2B, PSMB6, FANCE, ERP44, SFTPC, FZD6, RAB29, UBE3C, DLGAP5, AANAT, RRAGC, LMBR1L, FANCA, SECISBP2, MYB, NDUFA12, VPS37A, LIMK1, CEACAM19, GPR156, ERCC5, PHF23, TUSC2, MDFI,
CASKIN2, RHBDF2, ALS2CL, SLAMF9, STAT5A, GTPBP2, DCAF12L2, VPS37C, PELP1, SLC45A1, GGT1, NDUFB10, ATG2A, FMO4, GPR137, RPA3, ZFP28, PTRH1, FDFT1, HOXC4, TRAPPC6B, SMARCD3, FRMD4B, RPL15, TREML1,
BECN1, LMOD2, TMEM14C, H1-3, CGAS, GAN, SVIP, CFAP298, SCAP, PTCD2, SPAG1, CDC50A, ZNF208, BPHL, WNT1, ZNF689, ABO, NUDT17, ZFP91, MTAP, CLEC6A, BEST2, TIMM29, CCRL2, TMEM170A,
DIABLO, USP54, RASSF7, MAP2K2, EXOC6, NABP1, ZFHX4, ZFP90, CLDN23, HAUS1, COL16A1, GPR179, TEDC1, UMODL1, AAAS, ANKS1A, BAZ2A, ELAVL1, SNURF, ARHGAP22, UCK2, ENOX2, SPATA21, UBR1, BTBD9,
ATXN10, OMG, CRABP2, ALKBH3, ACSM3, FIBP, C2orf76, CASTOR1, RIOK2, PRKAR1A, GLB1L, HRAS, INPP5B, SLC33A2, SCG3, HELB, KCNG4, CABP7, TLN1, NFIL3, APOBEC2, USP5, ZUP1, NUDCD2, PPP1R27,
AKR1E2, BAIAP2L1, EFCAB11, PDPN, CHCHD2, RNF34, RND1, CARHSP1, NEIL2, CLDN6, BCR, NDUFAB1, CBLB, RBM4B, WDR5B, SUPT4H1, PARD3, ZNF750, IL7, TBX15, DAAM2, VAT1L, ITGB4, TMUB1, DLAT,
KATNBL1, TASP1, DAZAP2, TMEM106A, SPACA9, VARS2, ANO9, SYPL1, CCDC38, DAPP1, DLX2, MUL1, INTS2, ANO4, SEPTIN9, TAS2R60, TMEM205, KRT13, ERICH3, BSCL2, CDYL, OSBPL7, KRT25, FZD8, AZIN1,
PRSS42P, REN, ZDHHC13, BCL2L10, PRXL2B, PPARGC1B, IQCF1, PFDN2, ALDH7A1, CADM3, RPS6KB1, TGFB3, SHCBP1, DDIAS, CEP250, PCYOX1, PMM1, HADHA, CTSA, PLA2G15, AHSG, RCAN1, SEMA4B, PDGFRB, APLF,
RAB23, GIMAP1-GIMAP5, ERI2, HAS1, MOAP1, VTA1, MID1, SLC35E2B, KLK6, CACNA1H, FAM120A, FAM219B, PPM1G, SRRT, MAP4K5, PDK3, DENND4A, CHCHD6, TPT1, HMG20B, TMEM169, DNAJC25, PRKAB1, DTNBP1, DDX52,
DTD2, ARHGAP36, CTR9, NFIA, PLBD1, SLC25A30, ABHD14B, SYNDIG1, ENTPD7, PAXBP1, STK36, DPP4, MELTF, MRPL33, MEI4, ZBTB6, RASL12, SRXN1, HAO1, HSD3B1, IAPP, EGFLAM, APOA1, SCAPER, CCDC13,
PTP4A1, SOWAHD, ZNG1A, DDX27, GPN2, IL4I1, CD93, AEN, FZD1, LRBA, SCOC, COPS7B, MIA2, TMEM45A, GCGR, ACKR1, SMARCC1, BAX, MOGS, FASTKD3, FAABTP, TRIM29, DUS4L, PTGDR2, DCP2,
PSMD7, CSHL1, LCP1, DEGS2, ADAM9, RALB, TNNT3, C9orf85, IDH1, VN1R4, PROC, SLC10A4, QKI, CETN3, WIPI2, ESRRG, FLT3LG, UPK3BL1, DRG2, PPFIA2, RTL8C, RPS11, FAAP20, GNPAT, THAP2,
UBE2L3, CNOT2, TIMM13, FAM151B, SIT1, SLC11A2, MNS1, ACER1, QPCT, MTDH, EML6, XXYLT1, RWDD4, RNF14, NEURL1B, NR6A1, MOK, NFXL1, TIMM9, GPAT2, FKBP9, TMEM17, CAMTA1, ZDHHC12, SPSB2,
RASSF2, PGD, SFRP1, PHTF2, TFPI, FAM199X, HADHB, DACT2, PACS2, VWA2, NEK1, SLC16A12, SPRYD3, ARMH4, PJA1, IDUA, DMP1, CALCR, TNS1, CDA, CNTFR, ITPRIPL1, NIT2, CWC22, KIF6,
MMRN2, EVI2A, CCDC28B, ABHD4, LAD1, CORO1C, MBP, MAPK3, MMP19, DIS3, AGMAT, PFKFB1, GRHPR, SULT4A1, PFDN5, MAOA, SMPD2, GOLGA7B, JAML, OGDH, NCBP1, FAM114A2, EPHA10, ATP1B3, SENP1,
RGS6, TRIM32, ANLN, CDC50B, CDCP1, ING3, RIOK1, PHKG2, HEXIM2, HABP4, C3, CUL9, RNF181, SLC4A2, ATP11C, EHD4, ANAPC5, REEP6, PIM3, TNK1, DDX24, ITGA3, TIGAR, HSPB6, MRPL24,
VMO1, ANKRD33, RPTOR, ITGB1, TRIB3, MYF5, PSEN2, FAM216B, PLAAT5, RPL18A, PLCH1, UBLCP1, SYT13, ARF4, ZMYND10, BIN3, AKAP11, NOL8, IKBKB, PIGP, PSMB4, NDUFV2, TMCO4, FAF1, DNAJA1,
CFL2, TMEM207, ORAI3, EPPIN-WFDC6, RASA2, CIAO2A, KASH5, CLDN7, KIF12, RNF170, AFF3, SNX20, RNPS1, BPIFB4, TRARG1, B4GALT5, TKFC, TCEAL6, CD7, ADGRG3, GSR, SKP1, F3, SERPINA3, ELF3,
RNF216, PTGFR, FSCN3, TSLIG3B, TNFAIP6, RPAIN, BEND3, HORMAD1, PLAAT1, SDCBP2, CPSF3, ACTR1A, TRMO, ANKRD13C, SCAMP3, ARHGEF37, RTRAF, IK, GALK2, CCNB2, FBXO5, EGLN2, FARSA, TBC1D19, SLC6A9,
NXPE3, FRG1, ARID1A, HSD17B12, SLC7A6, CAMK2D, PHF5A, PTCD3, MYBBP1A, C10orf62, SPATA16, NOC2L, FUCA2, BCKDK, EMCN, ZCWPW2, TRAFD1, STK40, CTF1, HIRIP3, HMGXB3, FBXO32, UBD, NOTCH1, FBP1,
AGTPBP1, C1GALT1, TSPAN6, TRIM28, GPX7, RIOX1, RIPPLY2, PAPSS1, TSPAN7, LMO7, PBDC1, GNG12, NFKBIE, TUBAL3, FSTL3, BIN1, TOMM40L, PFKFB4, MARCO, MRPL47, CHPF, KCNIP1, PIP4P2, NDUFS4, C5orf47,
C19orf25, RHOJ, RBMS3, NYAP1, FKBP11, ADAP1, GPHN, SERP1, FRYL, BTBD2, CAPN1, MYO1C, SLC51A, VSX1, ILRUN, RNF115, FBXL9P, SLC31A1
